Organism: Homo sapiens
Source: Harmonizome dataset COMPARTMENTS Text-mining Protein Localization Evidence Scores
Set type: cellular component
Association: protein-cellular component associations from automated text-mining of biomedical literature
Measurement: association by text-mining

Genes (43):
- NDC80 (NDC80 kinetochore complex component)
- SPC24 (SPC24 component of NDC80 kinetochore complex)
- SPC25 (SPC25 component of NDC80 kinetochore complex)
- KNL1 (kinetochore scaffold 1)
- NUF2 (NUF2 component of NDC80 kinetochore complex)
- CENPT (centromere protein T)
- MIS12 (MIS12 kinetochore complex component)
- CENPH (centromere protein H)
- SKA1 (spindle and kinetochore associated complex subunit 1)
- ZWINT (ZW10 interacting kinetochore protein)
- AURKB (aurora kinase B)
- ZWILCH (zwilch kinetochore protein)
- CENPC (centromere protein C)
- SKA2 (spindle and kinetochore associated complex subunit 2)
- CENPL (centromere protein L)
- CENPQ (centromere protein Q)
- CENPN (centromere protein N)
- CENPW (centromere protein W)
- ZW10 (zw10 kinetochore protein)
- NSL1 (NSL1 component of MIS12 kinetochore complex)
- SKA3 (spindle and kinetochore associated complex subunit 3)
- CENPU (centromere protein U)
- STRA13
- CKAP5 (cytoskeleton associated protein 5)
- CENPF (centromere protein F)
- SEH1L (SEH1 like nucleoporin)
- CENPS (centromere protein S)
- CDT1 (chromatin licensing and DNA replication factor 1)
- HJURP (Holliday junction recognition protein)
- BUB1 (BUB1 mitotic checkpoint serine/threonine kinase)
- DLGAP5 (DLG associated protein 5)
- CENPE (centromere protein E)
- DCTN1 (dynactin subunit 1)
- NDEL1 (nudE neurodevelopment protein 1 like 1)
- KIF2C (kinesin family member 2C)
- BUB1B (BUB1 mitotic checkpoint serine/threonine kinase B)
- NEK2 (NIMA related kinase 2)
- RANGAP1 (Ran GTPase activating protein 1)
- RGPD3 (RANBP2 like and GRIP domain containing 3)
- BUB3 (BUB3 mitotic checkpoint protein)
- RANBP2 (RAN binding protein 2)
- PLK4 (polo like kinase 4)
- MAP4 (microtubule associated protein 4)

Set: ndc80 complex
A protein complex conserved among eukaryotes that forms part of the kinetochore and plays an essential role in forming stable kinetochore-microtubule attachments. The complex contains proteins known in several species, including budding and fission yeasts, as Ndc80p, Nuf2p, Spc24p, and Spc25p. In vertebrates it is part of the outer plate of the kinetochore. (Gene Ontology, GO_0031262)
